Organism: Homo sapiens
Source: Harmonizome dataset GeneSigDB Published Gene Signatures
Set type: PubMedID
Association: gene-PubMedID associations by PubMedID of publication reporting gene signature
Measurement: association by data aggregation

Genes (31):
ADGRL1, AOAH, CCL3L1, CD38, CEBPD, CST3, CSTA, CXCL2, DCAKD, EPB41L3, GLP2R, H4C1, HTR1B, HTR7, IGFBP7, IL1B, KIF26B, KIR3DL1, LILRA1, LYZ, OR1E2, PADI4, PGAP1, PLS3, PTN,
RPE65, S100A8, TLR3, TYRP1, VEGFA, XYLB

Gene set: 17287849-SuppTable1a
Study: PMID:17287849
Link: http://genesigdb.org/genesigdb/signaturedetail.jsp?signatureId=17287849-SuppTable1a
